disc disease, intervertebral
Homo sapiens, Harmonizome dataset GAD Gene-Disease Associations

disease cluster belonging to disease group aging (Genetic Association Database)

Set type: disease
Association: gene-disease associations curated from genetic association studies
Measurement: genetic association by data aggregation from genome-wide association and other genetic association studies

Genes (10):
IL1RN IL1A IL4 IL2 IL6 TNF IFNG IL4R IL1B IL10
